Organism: Mus musculus (genes given as human orthologs)
Source: Harmonizome dataset Allen Brain Atlas Adult Mouse Brain Tissue Gene Expression Profiles
Set type: tissue
Association: gene-tissue associations by differential expression of gene across tissues
Measurement: gene expression by in situ hybridization

High expression (279):
PABPC5, GPR161, SSTR4, ZNF260, NDST3, ARHGAP12, TRDMT1, EXOC6B, TMEM200A, HEBP1, SYT14, KCTD13, BRD9, NR3C2, ERN2, PUS7L, ZRANB3, SNX25, CACNG8, LACC1, RIPOR1, ALOX12B, FCRL1, BHLHE40, PHF7,
EPHA6, ZHX1, NDST4, IQGAP2, HUNK, TSPAN13, SPINK8, UBE2E2, HNRNPK, KLK8, HAGH, ARL15, BRAF, RAB8B, ACOT13, DNAH9, LXN, YRDC, LCT, NFKBIZ, GPD2, MTMR1, TFDP2, NMT1, KPNA4,
DLG3, MAN1A1, ZDHHC23, EPHA7, GRIN2A, ATP1B1, LRP1, SNX30, SEC11A, GNAQ, MICAL2, PLPP6, NDUFAF8, NRP1, CLOCK, SLIT3, TLE1, BMS1, ETF1, GLIS3, TRIM65, STRN4, CHRNA9, CATSPERD, WDR19,
ARL13A, CLDN23, LIPK, GPT2, SEPTIN9, TAOK1, ICA1, C17orf67, CLCN2, TUB, CNKSR2, NSMCE3, SLC9A2, TRPC4, LRATD1, SF3B1, ENTREP2, PKP2, CAMTA2, PIK3R2, MRGPRX1, ROGDI, FIBCD1, CPB1, SLC8A1,
PLPPR4, ATP2B1, ABI1, RAPGEF5, HCN1, PDLIM1, CBLB, MYLIP, LARP6, OR1N2, MYADM, NSUN7, JPH1, KANSL1L, SEC23IP, CHRD, TRIAP1, SIPA1L3, KCNJ6, SLC14A2, RXFP1, EIF3L, DUSP4, TIMM13, RB1,
DDHD2, SLC24A2, NUDT19, SERTM1, RGS14, RAMP1, SH3RF1, KBTBD7, ADCY9, ZNF382, DAPK1, AKT3, RPS25, MATN2, KIF1C, NEUROD6, CBR4, KREMEN1, KCNJ3, IFT20, ARPC3, CTTN, PLPBP, SORT1, PRRG4,
ZBTB16, AASDH, FEZF2, PLCB2, LRP4, RRAS2, B3GNT1, NBEA, TWF2, TBC1D1, RHCG, ECHDC2, DPH1, CADM2, KDM4C, MARCHF9, CHCHD5, COX20, CPOX, USP25, CSTF2T, DSCAML1, GALNT9, ELMO2, CDC42SE1,
NET1, GALNT18, CC2D1B, SMYD5, BCL11B, LDB2, RNF141, PRRC1, CERS1, NFIB, GZF1, NHSL1, PTPRN2, ELFN2, MMD2, WASF1, SH3BP5, DTWD1, NEK8, MAN2A1, MMD, IRAG2, DGKG, SCAI, GMPPB,
TMEFF1, ZDHHC11, LRFN2, STAC, ROCK2, SNRNP40, CEACAM19, MRPL30, CDH20, GNG10, RPS14, STXBP5L, H1-6, SLC4A7, FAM131A, FAM135B, PIP5K1A, CACNA2D4, PEDS1, ZDHHC7, TNFAIP6, PLEKHA2, DOCK4, CD55, MINDY3,
DDX28, PRRG1, CDC40, GPC4, CDK12, MED24, IGFBP4, NDUFAF3, B9D2, POLE4, ARHGAP39, TNKS2, RCHY1, PSMA1, MLF2, RTP1, UNC5C, KSR1, ETV1, GNPTAB, ZFTA, CCN3, LYST, IL1RAP, TOR2A,
DLG4, NUP58, NDEL1, STX11, RAP2A, SENP3, PFN1, DSP, ETV5, RPL15, PIP4K2C, FBXW5, CNIH2, SEMA3E, TRMT44, TAB2, GAL3ST2, ITPKA, MLLT10, C21orf91, ROR1, DIMT1, ARCN1, SPG21, GTF3A,
TMEM8B, SNX15, NCBP1, SHISA6

Low expression (219):
C1QTNF3, EPPIN-WFDC6, ZDHHC19, CCDC182, ETFBKMT, NKAIN2, GPR153, PLPP4, DMRTA1, ART3, POPDC2, TCEAL7, EPHX3, APOBEC4, GOLGA4, DOK7, ANKRD2, FAM174C, PXK, S100A6, PIERCE1, HFM1, TAF4B, CMTM7, MICAL3,
NAT8, DPY19L4, SFRP2, HAUS4, GRIA4, CYTIP, STK31, SMO, ABRACL, DTNA, NCAPG, LOC100132146, HTR7, SLC12A4, UGT2B17, CYP39A1, GSTCD, HEXD, RRAD, STEAP1, SPATA22, VWA5B2, CRISP2, GLOD5, FGF4,
SDR9C7, CDHR2, TAS2R7, ASB10, ERICH1, PIGV, SNX8, CRABP1, HPCAL1, PLIN1, TRPM1, PLEK, ALKBH1, CUX2, HACD4, SYNC, TAS2R46, PDP2, EHF, TSPEAR, MMRN2, SESN3, ZNF658, CRLS1, ZNF618,
ITGA3, SH2B2, SACK1E, TMEM121, TSPAN4, ASB12, CD48, CCR3, CSDC2, PCSK1N, OR2T6, OTX1, CDC6, POLK, S100G, STPG4, NAPEPLD, PEBP4, ZCCHC4, PEAR1, PLCH1, C16orf95, ZNF595, PLAC8L1, GJA8,
OR7A17, SYT6, TRMT10A, MEFV, CDCA7, KYAT1, CDKN2A, NUDT7, GARIN2, ETNPPL, PADI4, GPR68, IDO1, EVA1B, SLBP, LILRB4, PAG1, NKAIN3, SMARCA2, ZNF580, SGSM1, MOB3B, OTOF, OGFOD3, TBXA2R,
TSPAN32, RUFY4, LCA5L, MCM9, ADAMTS19, ZNF551, ERICH6, TMCO5A, ARTN, FAM227B, LGR5, NRG2, SFMBT2, SELENOV, POLD2, WBP2NL, CAVIN1, ZNF217, C10orf90, ZNF518A, NEGR1, C1orf50, LYPD8, RNASE6, AGPS,
TEX36, CCDC146, EN2, PTGR1, MED22, GNPDA2, ELAPOR2, PDE6B, RNF224, CHML, EPHA8, ITGA2B, KIAA0513, ACSL5, FAAP20, UBE2L6, TAGLN3, CD274, TEX22, HNF1A, KRT26, ZNF394, PENK, INSIG1, NDP,
IFIT1, CBLN4, CAST, ESYT3, MBD3L1, ANO6, DTYMK, ZNF598, DCT, GABRG1, CALB2, SF3A1, ERP27, BTG4, FAM20C, ARL11, RASA4, CRYGS, PDE6D, DACH2, ANGPTL2, IRGM, SLC12A3, CNGA4, CARNS1,
TTC34, DCK, MAPK1IP1L, DNAAF2, SPRYD4, CABCOCO1, MORC4, MRPL51, PROKR2, FLT3LG, SLC12A1, PLEKHB2, MBIP, E2F3, MAD2L1BP, IL1A, IL21, ADGRF1, FEZF1

Gene set: Subiculum, dorsal part
